Organism: Mus musculus
Source: Mouse Genome Informatics, Mammalian Phenotype annotations of single-gene genotypes
Further genes annotated only to more specific terms: 3793

Genes whose perturbation gives this phenotype (29):
- Ap4e1 (adaptor-related protein complex AP-4, epsilon 1): Ap4e1<tm1b(KOMP)Wtsi>/Ap4e1<tm1b(KOMP)Wtsi>
- Atn1 (atrophin 1): Atn1<tm1b(EUCOMM)Wtsi>/Atn1<tm1b(EUCOMM)Wtsi>
- Atp6v1d (ATPase, H+ transporting, lysosomal V1 subunit D): Atp6v1d<tm1b(EUCOMM)Hmgu>/Atp6v1d<+>
- Bach1 (BTB and CNC homology 1, basic leucine zipper transcription factor 1): Bach1<tm1.1(KOMP)Vlcg>/Bach1<+>
- Bicdl1 (BICD family like cargo adaptor 1): Bicdl1<tm2b(EUCOMM)Wtsi>/Bicdl1<+>
- Casq2 (calsequestrin 2): Casq2<tm1b(KOMP)Wtsi>/Casq2<+>
- Chst5 (carbohydrate sulfotransferase 5): Chst5<tm1b(EUCOMM)Wtsi>/Chst5<+>
- Crebbp (CREB binding protein): Crebbp<tm1Sis>/Crebbp<+> PMID:10906457
- Elmod1 (ELMO/CED-12 domain containing 1): Elmod1<tm1b(EUCOMM)Hmgu>/Elmod1<tm1b(EUCOMM)Hmgu>
- Enpp1 (ectonucleotide pyrophosphatase/phosphodiesterase 1): Enpp1<em1(IMPC)Ccpcz>/Enpp1<em1(IMPC)Ccpcz>
- Galk2 (galactokinase 2): Galk2<tm1b(EUCOMM)Hmgu>/Galk2<tm1b(EUCOMM)Hmgu>
- Gatm (glycine amidinotransferase (L-arginine:glycine amidinotransferase)): Gatm<tm1b(KOMP)Wtsi>/Gatm<tm1b(KOMP)Wtsi>
- Hdac1 (histone deacetylase 1): Hdac1<tm1b(EUCOMM)Wtsi>/Hdac1<+>
- Higd1c (HIG1 domain family, member 1C): Higd1c<em1Chaa>/Higd1c<em1Chaa> PMID:36255054; Higd1c<em2Chaa>/Higd1c<em2Chaa> PMID:36255054
- Impact (impact, RWD domain protein): Impact<em1(IMPC)Ccpcz>/Impact<em1(IMPC)Ccpcz>
- Kctd15 (potassium channel tetramerisation domain containing 15): Kctd15<tm1b(EUCOMM)Wtsi>/Kctd15<+> PMID:38113115
- Klk10 (kallikrein related-peptidase 10): Klk10<em1(IMPC)Ccpcz>/Klk10<em1(IMPC)Ccpcz>
- Knl1 (kinetochore scaffold 1): Knl1<tm1b(EUCOMM)Hmgu>/Knl1<+>
- Npl (N-acetylneuraminate pyruvate lyase): Npl<em2Avps>/Npl<em2Avps> PMID:37390204
- Ntm (neurotrimin): Ntm<tm1.1Pagr>/Ntm<tm1.1Pagr> PMID:24616287
- Pcyox1l (prenylcysteine oxidase 1 like): Pcyox1l<em1(IMPC)J>/Pcyox1l<em1(IMPC)J>
- Pigo (phosphatidylinositol glycan anchor biosynthesis, class O): Pigo<tm1b(EUCOMM)Wtsi>/Pigo<+>
- Pla2g10 (phospholipase A2, group X): Pla2g10<tm1b(EUCOMM)Hmgu>/Pla2g10<tm1b(EUCOMM)Hmgu>
- Pla2g5 (phospholipase A2, group V): Pla2g5<em1(IMPC)Ccpcz>/Pla2g5<em1(IMPC)Ccpcz>
- Psph (phosphoserine phosphatase): Psph<tm1.1(KOMP)Vlcg>/Psph<+>
- Scarb1 (scavenger receptor class B, member 1): Scarb1<tm1b(EUCOMM)Wtsi>/Scarb1<+>
- Scarb2 (scavenger receptor class B, member 2): Scarb2<em2(IMPC)Tcp>/Scarb2<em2(IMPC)Tcp>
- Srsf11 (serine and arginine-rich splicing factor 11): Srsf11<tm1b(EUCOMM)Wtsi>/Srsf11<+>
- Sufu (SUFU negative regulator of hedgehog signaling): Sufu<tm1b(KOMP)Wtsi>/Sufu<+>

Phenotype: cardiovascular system phenotype
the observable morphological and physiological characteristics of the mammalian heart, blood vessels, or circulatory system that are manifested through development and lifespan
Identifier: MP:0005385
Parent terms: is a mammalian phenotype
Child terms with annotated genes: abnormal cardiovascular system physiology (2073); abnormal cardiovascular system morphology (2924)
